mitotic spindle midzone assembly
Schizosaccharomyces pombe, Gene Ontology annotations

The cell cycle process in which the aggregation, arrangement and bonding together of a set of components forms the spindle midzone.

Identifier: GO:0051256
Synonyms: mitotic spindle midzone biogenesis; mitotic spindle midzone biosynthesis; mitotic spindle midzone formation; spindle midzone assembly involved in mitosis; spindle midzone biogenesis involved in mitosis; spindle midzone formation involved in mitosis
Parent terms: is a spindle midzone assembly; is a mitotic cell cycle process; part of mitotic spindle elongation; part of mitotic spindle assembly
Aspect: biological process
Evidence codes: IBA biological aspect of ancestor; IDA direct assay; IGI genetic interaction; IMP mutant phenotype

Genes annotated directly (5):
- peg1 (CLASP family microtubule-associated protein): involved in, IMP PMID:18061564
- klp2 (kinesin-14 family minus-end directed microtubule motor Klp2): involved in, IDA PMID:17254972
- gtb1 (gamma-tubulin): involved in, IGI with cut7 PMID:18418055
- ase1 (antiparallel microtubule cross-linking factor Ase1): involved in, IMP PMID:15647375; IDA PMID:17254972; IGI with imp1 PMID:25963819; IBA
- cut7 (kinesin-5 family plus-end directed microtubule motor, bimC subfamily Cut7): involved in, IGI with gtb1 PMID:18418055; IMP PMID:2145514
